Organism: Homo sapiens
Source: ChEA3 tissue library, lymphatic
Content: genes co-expressed with the factor in samples of this tissue

Co-expressed genes (300):
SH3GL2, LSAMP, GALNT14, AQP4, CNKSR2, ZNF214, HEPACAM2, PHF6, POU4F1, CCDC187, DLX4, TFAP2B, TTL, FAM184A, ACRV1, MYO3A, RP11-404F10.6, MEF2B, MSH4, EGFL6, RAX, RPH3A, MSH6, CNPY1, CHRNA6,
NANOGP1, BEST2, INSM1, AC009948.7, RP11-560B16.5, THAP12P1, RPS2P48, RCOR2, KLF2P4, RP11-360O19.5, HMGB1P11, FANCA, HTR1F, NHLH1, RP11-20I20.1, KCNH6, RP11-529F4.1, HELLS, WDR88, TPI1P1, RGS8, CDK5R2, YWHAEP5, LRRC10, MYT1L,
AC104057.1, BRAFP1, CCNB3P1, RP11-65E22.2, ATRNL1, CCER2, RP11-234A1.1, MTCO3P43, HNRNPH1P3, SNRPD2P1, ASIC4, DUX4L32, MYO15A, YWHAZP4, ADAM11, OR7C1, VTI1BP4, PCNPP5, RP11-617J18.1, MSI1, RP13-638C3.6, PAICSP4, CELF3, BARHL1, FEM1A,
XPOTP1, RP11-713C19.2, AP000361.2, AC104131.1, RP11-762H8.2, ELAVL3, POU4F2, RP3-481A17.1, RPL18AP15, AC092568.1, KCNMB3P1, RP5-837M10.1, CTC-575C13.4, KCTD9P3, MTND3P22, CBLL2, ZNF479, AC005477.1, POLR3DP1, UBE2V1P11, DYNLL1P1, SOD2P1, ATOH1, RP1-136J15.5, UNCX,
AC136352.2, REXO1L6P, RAC1P4, RP11-656G20.1, RP11-311D14.1, CUL4AP1, SALL3, AL357140.1, AKIRIN1P1, RP11-447H19.2, MTND5P8, MTCO1P21, VN1R69P, RP11-551G24.3, AL356806.3, YPEL5P3, FAM166AP2, NEUROD4, RP11-272P10.3, ZNF859P, MTND1P35, PTTG3P, RP11-321E2.9, C2orf69P3, RP11-321E2.7,
AC016734.2, PALS2, GRXCR1, SGO1P1, AC004022.8, GAPDHP24, LUZP4, CRIPTOP2, RP11-552O4.2, RP11-568G20.2, RP11-321E2.8, NKX6-3, RP11-666O2.4, SAGE2P, SHISAL2B, ADAM24P, PKIB, SOX1, ZNF90P3, EZH2P1, HSPB9, SLC31A1P1, HMGB1P46, NACA2, OR4C13,
OSBPL9P2, KCND2, ESRRG, CEACAMP11, AK4P6, SHC1P1, USH2A, RP11-25J3.2, RIMS2, CICP9, IRX2, OR4D9, YBX1P1, RP1-203P18.1, PSAPL1, RP11-249L21.4, KRT18P20, C18orf63, SKA2P1, RP11-211A18.2, ZNF536, SEZ6L, RP11-160C18.2, RP1-4G17.5, SERPINA9,
DNAJB3P, MTATP6P26, SPATA46, POU1F1, USH1G, SLITRK1, PBOV1, DPPA4, KCNJ18, RP11-301G23.1, RP4-792G4.3, POLA1, AC021106.1, CTC-441N14.4, RP11-697H10.1, PRDX1P1, SPMAP2, FDPSP2, CHCHD2P6, RP6-159A1.2, SLC47A2, FAM90A17, RPS3AP39, CDK5RAP2, RP13-492C18.2,
NPM1P35, PANX3, RP11-475E11.9, BCRP7, ELOA3BP, CLK2P1, LRTM2, SINHCAFP2, RP11-488L18.1, CAVIN4, MROH8, SRPK3, RP11-79L9.2, ASB11, RFC3, RP1-179P9.3, GTF2IRD1P1, PCDH8, CABP7, DPP10, KLHL10, DPYSL5, TMEM25, RP4-614C10.1, ZMAT4,
CNNM1, RP1-99E18.2, ACTL6B, RBFOX1, HNRNPCP6, CEACAMP10, ZNF676, ISL1, DPY19L2P1, EIF4BP2, ZIM2, PCDHB18P, TAC3, LDHAL6FP, RASGRF1, CRHR2, HMGN2P3, AC234582.1, LIPI, SLC13A1, RPS3AP34, TTLL8, PIP5KL1, SSX9P, LINC03042,
YWHAZP2, CFAP61, KRT36, HIGD1AP10, CYP2D8P, SERINC4, CD164L2, AVIL, PHB1P5, AC145141.1, TCP10L3, SEMA3E, POU5F1P4, SLC9A7P1, MAEL, PCLO, ATF4P3, SYT8, HIRAP1, CYCSP48, SMIM18, SPDYE7P, AHCYP4, HNRNPA1P15, CHST9,
LMOD2, IGFBPL1, KCNQ3, GRM8, PDIA2, SLC8A2, C12orf56, TMEM253, PSG6, CELF4, POU2AF2, RPL7P11, RBMY1A3P, L1TD1, NUP62CL, SPHAR, NUP155, DBF4P1, RP11-240E2.2, RAB39A, PSG9, RP11-886H22.1, ZNF887P, VWC2, RGS21

Transcription factor: ZNF215 (zinc finger protein 215)
